cardiac atrium formation
Mus musculus, Gene Ontology annotations

The developmental process pertaining to the initial formation of a cardiac atrium from unspecified parts. A cardiac atrium receives blood from a vein and pumps it to a cardiac ventricle.

Identifier: GO:0003210
Parent terms: is a cardiac chamber formation; part of cardiac atrium morphogenesis
Aspect: biological process
Evidence codes: IEA electronic annotation; IMP mutant phenotype; ISO sequence orthology

Genes annotated directly (2):
- Mesp1 (mesoderm posterior 1): involved in, IEA; ISO
- Bmp2 (bone morphogenetic protein 2): involved in, IMP PMID:16730346
